Relations of Homo sapiens RPS2 in curated interaction databases, through Pathway Commons (part 2 of 2)

RPS2 interacts with RPL34 (IntAct/BioGRID) [PMID 25901680, 26344197, 29143818]; RPL35 (IntAct/BioGRID) [PMID 25901680, 26344197, 29143818, 33961781]; RPL35A (IntAct/BioGRID) [PMID 25901680, 26344197, 29143818]; RPL36 (IntAct/BioGRID) [PMID 25901680, 26344197, 29143818]; RPL36A (IntAct) [PMID 25901680, 29143818]; RPL37 (IntAct) [PMID 25901680, 29143818]; RPL37A (IntAct/BioGRID) [PMID 22939629, 25901680, 26344197, 29143818]; RPL38 (IntAct/BioGRID) [PMID 22939629, 25901680, 26344197, 29143818]; RPL39 (IntAct) [PMID 25901680, 29143818]; RPL3L (BioGRID) [PMID 26344197]; RPL4 (IntAct/BioGRID) [PMID 22939629, 25901680, 26344197, 29143818, 35271311]; RPL41 (IntAct) [PMID 25901680, 29143818]; RPL5 (IntAct/BioGRID) [PMID 22939629, 25901680, 26344197, 29143818, 35271311]; RPL6 (IntAct/BioGRID) [PMID 22939629, 25901680, 26344197, 29143818]; RPL7 (IntAct/BioGRID) [PMID 22939629, 25901680, 26344197, 29143818]; RPL7A (IntAct/BioGRID) [PMID 22939629, 25901680, 26344197, 29143818]; RPL7L1 (BioGRID) [PMID 33961781]; RPL8 (IntAct/BioGRID) [PMID 22939629, 25901680, 26344197, 29143818]; RPL9 (IntAct/BioGRID) [PMID 22939629, 25901680, 26344197, 29143818]; RPL9P7 (IntAct/BioGRID) [PMID 22939629, 25901680, 26344197, 29143818]; RPL9P8 (IntAct/BioGRID) [PMID 22939629, 25901680, 26344197, 29143818]; RPLP0 (BioGRID) [PMID 22939629, 26344197, 33961781]; RPLP0P6 (BioGRID) [PMID 22939629]; RPLP1 (BioGRID) [PMID 22939629, 26344197]; RPLP2 (BioGRID) [PMID 22939629, 26344197].
RPS2 interacts with RPS10 (IntAct/BioGRID) [PMID 22863883, 22939629, 25901680, 26186194, 26344197, 28514442 and 3 more]; RPS11 (IntAct/BioGRID) [PMID 22863883, 22939629, 25901680, 26344197, 29143818, 35271311]; RPS12 (IntAct/BioGRID) [PMID 22863883, 22939629, 26344197, 29143818, 35831314]; RPS13 (IntAct/BioGRID) [PMID 22863883, 22939629, 25901680, 26186194, 26344197, 29143818 and 1 more]; RPS14 (IntAct/BioGRID) [PMID 22863883, 22939629, 25901680, 26344197, 29143818, 33961781 and 1 more]; RPS15 (IntAct/BioGRID) [PMID 22863883, 22939629, 25901680, 26186194, 28514442, 29143818 and 2 more]; RPS15A (IntAct/BioGRID) [PMID 22863883, 22939629, 25901680, 26344197, 29143818, 35831314]; RPS16 (IntAct/BioGRID) [PMID 22863883, 22939629, 25901680, 26344197, 29143818, 33961781 and 1 more]; RPS17 (IntAct/BioGRID) [PMID 22939629, 25901680, 26186194, 26344197, 28514442, 29143818 and 2 more]; RPS18 (IntAct/BioGRID) [PMID 22863883, 25901680, 26344197, 29143818, 33961781, 35271311]; RPS19 (IntAct/BioGRID) [PMID 22863883, 22939629, 25901680, 26344197, 29143818, 33961781 and 1 more]; RPS20 (IntAct/BioGRID) [PMID 22863883, 22939629, 25901680, 26344197, 29143818, 33961781 and 2 more]; RPS21 (IntAct/BioGRID) [PMID 22863883, 22939629, 25901680, 29143818, 35831314]; RPS23 (IntAct/BioGRID) [PMID 22863883, 22939629, 25901680, 26344197, 29143818, 35831314]; RPS24 (IntAct/BioGRID) [PMID 22863883, 22939629, 25901680, 26186194, 28514442, 29143818 and 1 more]; RPS25 (IntAct/BioGRID) [PMID 22863883, 22939629, 25901680, 26344197, 29143818, 35831314]; RPS26 (IntAct/BioGRID) [PMID 22863883, 22939629, 25901680, 26344197, 29143818]; RPS27 (IntAct/BioGRID) [PMID 25901680, 26344197, 29143818, 35831314]; RPS27A (IntAct/BioGRID) [PMID 22939629, 25901680, 26186194, 26344197, 28514442, 29143818 and 1 more]; RPS27L (BioGRID) [PMID 22939629]; RPS28 (IntAct/BioGRID) [PMID 22863883, 22939629, 25901680, 29143818, 35831314]; RPS29 (IntAct/BioGRID) [PMID 22863883, 25901680, 26344197, 29143818]; RPS3 (IntAct/BioGRID) [PMID 22863883, 22939629, 23612971, 25901680, 26186194, 26344197 and 4 more]; RPS3A (IntAct/BioGRID) [PMID 22863883, 22939629, 25901680, 26186194, 26344197, 28514442 and 3 more]; RPS4X (IntAct/BioGRID) [PMID 6188845, 22863883, 22939629, 25901680, 26344197, 29143818].
RPS2 interacts with RPS4Y2 (BioGRID) [PMID 33961781]; RPS5 (IntAct/BioGRID) [PMID 22863883, 22939629, 25901680, 26186194, 26344197, 28514442 and 3 more]; RPS6 (IntAct/BioGRID) [PMID 22863883, 22939629, 25901680, 26344197, 29143818, 33961781 and 1 more]; RPS6KB2 (BioGRID) [PMID 25324306, 30320934]; RPS7 (IntAct/BioGRID) [PMID 22863883, 22939629, 25901680, 26186194, 26344197, 29143818 and 1 more]; RPS8 (IntAct/BioGRID) [PMID 22863883, 22939629, 25901680, 26344197, 29143818, 33961781]; RPS9 (IntAct/BioGRID) [PMID 22863883, 22939629, 25901680, 26344197, 29143818, 30021884 and 2 more]; RPSA (IntAct/BioGRID) [PMID 22939629, 25901680, 26186194, 26344197, 28514442, 29143818 and 2 more]; RPSA2 (BioGRID) [PMID 33961781]; RRP12 (IntAct/BioGRID) [PMID 26186194, 28514442, 33961781]; RRP1B (IntAct) [PMID 20926688]; RRS1 (IntAct/BioGRID) [PMID 28514442, 33961781]; RSBN1 (BioGRID) [PMID 33961781]; RSBN1L (BioGRID) [PMID 33961781]; RSL1D1 (BioGRID) [PMID 33961781]; RTCB (BioGRID) [PMID 35271311]; RUFY1 (BioGRID) [PMID 36282215]; RUVBL2 (BioGRID) [PMID 17643375]; SAYSD1 (BioGRID) [PMID 36848233]; SEC61B (BioGRID) [PMID 35271311]; SENP3 (IntAct) [PMID 18259216]; SERPINA5 (IntAct) [PMID 24388360]; SF3B1 (IntAct/BioGRID) [PMID 22751105, 26186194, 28514442, 33961781]; SF3B2 (BioGRID) [PMID 33961781]; SF3B4 (BioGRID) [PMID 26186194].
RPS2 interacts with SF3B5 (BioGRID) [PMID 33961781]; SFN (BioGRID) [PMID 17361185]; SIRT1 (IntAct/BioGRID) [PMID 26186194, 28514442, 33961781]; SIRT6 (BioGRID) [PMID 34244565]; SIRT7 (BioGRID) [PMID 22586326]; SLC25A4 (BioGRID) [PMID 22939629]; SLC25A5 (BioGRID) [PMID 22939629]; SMARCA1 (BioGRID) [PMID 26186194]; SMN1 (IntAct/BioGRID) [PMID 21900206, 26186194]; SMN2 (IntAct/BioGRID) [PMID 21900206, 26186194]; SMURF2 (BioGRID) [PMID 33961781]; SNAI1 (BioGRID) [PMID 29331416]; SNCA (BioGRID) [PMID 36634849]; SND1 (BioGRID) [PMID 22863883]; SNIP1 (BioGRID) [PMID 30404004]; SNRNP70 (BioGRID) [PMID 29802200]; SNU13 (BioGRID) [PMID 22939629]; SOX5 (IntAct/BioGRID) [PMID 21988832]; SPATS2L (BioGRID) [PMID 33961781]; SPDL1 (BioGRID) [PMID 30258100]; SPOP (BioGRID) [PMID 32905556]; SPRTN (BioGRID) [PMID 33567341]; SPTBN1 (BioGRID) [PMID 35831314]; SREK1 (BioGRID) [PMID 33961781]; SRP14 (BioGRID) [PMID 35271311].
RPS2 interacts with SRP19 (BioGRID) [PMID 35271311]; SRP68 (BioGRID) [PMID 35271311]; SRP72 (BioGRID) [PMID 35271311]; SRP9 (BioGRID) [PMID 35271311]; SRRM2 (BioGRID) [PMID 16159877]; SRSF5 (BioGRID) [PMID 26186194, 33961781]; SRSF6 (BioGRID) [PMID 33961781]; SSB (BioGRID) [PMID 33961781, 35271311]; STAU1 (IntAct/BioGRID) [PMID 15303970, 23125841, 26186194, 33961781]; STAU2 (IntAct/BioGRID) [PMID 26186194, 28514442, 33961781]; STIP1 (BioGRID) [PMID 33239621]; SURF6 (BioGRID) [PMID 33961781]; TAF1 (BIND) [PMID 12808131]; TARDBP (BioGRID) [PMID 20020773]; TCF25 (BioGRID) [PMID 26186194]; TENT4B (BioGRID) [PMID 33961781]; TERF1 (BioGRID) [PMID 20811636]; TEX10 (IntAct/BioGRID) [PMID 26186194, 28514442, 33961781]; TEX101 (IntAct/BioGRID) [PMID 30097533]; TFCP2 (BioGRID) [PMID 31501420]; THAP12 (BioGRID) [PMID 26186194, 33961781]; TIMM10 (BioGRID) [PMID 22939629]; TK1 (IntAct/BioGRID) [PMID 21900206]; TMPO (BioGRID) [PMID 28902428]; TOE1 (IntAct/BioGRID) [PMID 26186194, 28514442, 33961781].
RPS2 interacts with TOP2A (BioGRID) [PMID 35271311]; TOR1AIP2 (IntAct/BioGRID) [PMID 28514442, 33961781]; TP53 (BioGRID) [PMID 23443559, 25144556]; TPT1 (IntAct/BioGRID) [PMID 27607350, 35271311]; TRAF6 (BioGRID) [PMID 28024152]; TRIM23 (BioGRID) [PMID 35844135]; TRIM25 (IntAct/BioGRID) [PMID 22810585, 29117863]; TRIM26 (BioGRID) [PMID 33869196]; TRIM28 (BioGRID) [PMID 29955894]; TRIM31 (BioGRID) [PMID 34650049]; TRIM67 (BioGRID) [PMID 36215168]; TRIP4 (BioGRID) [PMID 27684187]; TRO (BioGRID) [PMID 26186194]; TRUB2 (BioGRID) [PMID 33961781]; TSC22D1 (IntAct) [PMID 34681573]; TSR1 (IntAct/BioGRID) [PMID 22863883, 26186194, 28514442, 35271311]; TTF1 (BioGRID) [PMID 33961781]; TUBG1 (BioGRID) [PMID 23443559]; TUBGCP3 (BioGRID) [PMID 23443559]; TUFM (BioGRID) [PMID 22939629]; U2AF1 (BioGRID) [PMID 22939629]; U2SURP (BioGRID) [PMID 26186194, 33961781]; UBA52 (IntAct/BioGRID) [PMID 25901680, 26344197, 29143818]; UBB (BioGRID) [PMID 26344197]; UBC (BioGRID) [PMID 26344197].
RPS2 interacts with UBE2M (BioGRID) [PMID 28581483]; UBE2O (BioGRID) [PMID 36273042]; UBL4A (BioGRID) [PMID 23246001]; UBR5 (BioGRID) [PMID 33777788]; UFL1 (BioGRID) [PMID 32807901]; UQCRB (BioGRID) [PMID 22939629]; USP11 (BioGRID) [PMID 33567341]; USP15 (BioGRID) [PMID 33378683]; USP47 (BioGRID) [PMID 32370049]; UTP23 (IntAct/BioGRID) [PMID 26186194, 28514442]; UTP3 (IntAct/BioGRID) [PMID 26186194, 28514442, 33961781]; VCAM1 (IntAct/BioGRID) [PMID 19738201, 22623428]; VHL (BioGRID) [PMID 21942715]; VIRMA (BioGRID) [PMID 29507755]; VRK1 (BioGRID) [PMID 28927264]; WDR5 (BioGRID) [PMID 33022573]; WDR77 (BioGRID) [PMID 28977470]; WEE2-AS1 (BioGRID) [PMID 36123327]; WWP2 (BioGRID) [PMID 31048545]; XPO1 (BioGRID) [PMID 26673895]; YAP1 (BioGRID) [PMID 31501420]; YBEY (IntAct/BioGRID) [PMID 26186194, 28514442, 33961781]; YBX1 (IntAct/BioGRID) [PMID 26186194, 28514442, 33961781]; YBX2 (IntAct/BioGRID) [PMID 26186194, 28514442, 33961781]; YBX3 (BioGRID) [PMID 33961781].
RPS2 interacts with YTHDF1 (BioGRID) [PMID 33961781]; YWHAG (HPRD) [PMID 15324660]; ZBTB11 (BioGRID) [PMID 33961781]; ZC3H18 (BioGRID) [PMID 29298432]; ZC3H8 (BioGRID) [PMID 33961781]; ZC3HAV1 (BioGRID) [PMID 33961781]; ZCCHC3 (BioGRID) [PMID 33961781]; ZCRB1 (IntAct/BioGRID) [PMID 26186194, 28514442, 33961781]; ZEB1 (BioGRID) [PMID 34462429]; ZFP91 (BioGRID) [PMID 33961781]; ZFR (BioGRID) [PMID 33961781]; ZKSCAN8 (BioGRID) [PMID 33961781]; ZNF22 (BioGRID) [PMID 33961781]; ZNF277 (IntAct/BioGRID) [PMID 26186194, 28514442, 33961781]; ZNF317 (BioGRID) [PMID 33961781]; ZNF324 (BioGRID) [PMID 26186194]; ZNF346 (BioGRID) [PMID 33961781]; ZNF496 (IntAct/BioGRID) [PMID 26186194, 28514442, 33961781]; ZNF512 (BioGRID) [PMID 33961781]; ZNF574 (IntAct/BioGRID) [PMID 26186194, 28514442, 33961781]; ZNF598 (BioGRID) [PMID 28685749]; ZNF668 (BioGRID) [PMID 33961781]; ZNF746 (BioGRID) [PMID 25315684]; ZNF768 (BioGRID) [PMID 33961781]; ZNF770 (BioGRID) [PMID 33961781].
RPS2 interacts with ZNF771 (BioGRID) [PMID 26186194, 33961781]; ZRANB1 (BioGRID) [PMID 35944360]; ZSCAN25 (IntAct/BioGRID) [PMID 26186194, 28514442, 33961781].
RPS2 is in a complex with ACTA2 (CORUM) [PMID 12777385]; ACTG2 (CORUM) [PMID 12777385]; BRIX1 (CORUM) [PMID 12777385]; DDX21 (CORUM) [PMID 12777385]; DHX9 (CORUM) [PMID 12777385]; EBNA1BP2 (CORUM) [PMID 12777385]; EEF1A1 (CORUM) [PMID 12777385]; EEF2 (CORUM) [PMID 12777385]; FAU (IntAct/CORUM) [PMID 14681386, 14681455, 15883184, 25901680, 30075139]; FBL (CORUM) [PMID 12777385]; GNL3 (CORUM) [PMID 12777385]; H1-10 (CORUM) [PMID 12777385]; H1-3 (CORUM) [PMID 12777385]; H2BC14 (CORUM) [PMID 12777385]; HNRNPA1 (CORUM) [PMID 12777385]; HNRNPM (CORUM) [PMID 12777385]; HNRNPU (CORUM) [PMID 12777385]; IGF2BP1 (CORUM) [PMID 12777385]; ILF2 (CORUM) [PMID 12777385]; ILF3 (CORUM) [PMID 12777385]; LUC7L2 (CORUM) [PMID 12777385]; LYAR (CORUM) [PMID 12777385]; MYBBP1A (CORUM) [PMID 12777385]; NAP1L1 (CORUM) [PMID 12777385]; NCL (CORUM) [PMID 12777385].
RPS2 is in a complex with NOLC1 (CORUM) [PMID 12777385]; NOP56 (CORUM) [PMID 12777385]; NOP58 (CORUM) [PMID 12777385]; NPM1 (CORUM) [PMID 12777385]; PWP1 (CORUM) [PMID 12777385]; RACK1 (IntAct) [PMID 14681455, 25901680, 30075139]; RBM28 (CORUM) [PMID 12777385]; RNA18S5 (IntAct) [PMID 14681455, 25901680, 30075139]; RPL10 (CORUM) [PMID 12777385, 14681386]; RPL10A (CORUM) [PMID 12777385, 14681386]; RPL11 (CORUM) [PMID 12777385, 14681386]; RPL12 (CORUM) [PMID 12777385, 14681386]; RPL13 (CORUM) [PMID 12777385, 14681386]; RPL13A (CORUM) [PMID 12777385, 14681386]; RPL14 (CORUM) [PMID 12777385, 14681386]; RPL15 (CORUM) [PMID 12777385, 14681386]; RPL17 (CORUM) [PMID 12777385, 14681386]; RPL18 (CORUM) [PMID 12777385, 14681386]; RPL18A (CORUM) [PMID 12777385, 14681386]; RPL19 (CORUM) [PMID 12777385, 14681386]; RPL21 (CORUM) [PMID 12777385, 14681386]; RPL22 (CORUM) [PMID 12777385, 14681386]; RPL23 (CORUM) [PMID 12777385, 14681386]; RPL23A (CORUM) [PMID 12777385, 14681386]; RPL24 (CORUM) [PMID 12777385, 14681386].
RPS2 is in a complex with RPL26 (CORUM) [PMID 12777385, 14681386]; RPL27 (CORUM) [PMID 12777385, 14681386]; RPL27A (CORUM) [PMID 12777385, 14681386]; RPL28 (CORUM) [PMID 12777385, 14681386]; RPL29 (CORUM) [PMID 12777385, 14681386]; RPL3 (CORUM) [PMID 12777385, 14681386]; RPL30 (CORUM) [PMID 12777385, 14681386]; RPL31 (CORUM) [PMID 12777385, 14681386]; RPL32 (CORUM) [PMID 12777385, 14681386]; RPL34 (CORUM) [PMID 14681386]; RPL35 (CORUM) [PMID 12777385, 14681386]; RPL35A (CORUM) [PMID 12777385, 14681386]; RPL36 (CORUM) [PMID 12777385, 14681386]; RPL36A (CORUM) [PMID 12777385, 14681386]; RPL37 (CORUM) [PMID 14681386]; RPL37A (CORUM) [PMID 12777385, 14681386]; RPL38 (CORUM) [PMID 14681386]; RPL39 (CORUM) [PMID 12777385, 14681386]; RPL4 (CORUM) [PMID 12777385, 14681386]; RPL41 (CORUM) [PMID 14681386]; RPL5 (CORUM) [PMID 12777385, 14681386]; RPL6 (CORUM) [PMID 12777385, 14681386]; RPL7 (CORUM) [PMID 12777385, 14681386]; RPL7A (CORUM) [PMID 12777385, 14681386]; RPL8 (CORUM) [PMID 12777385, 14681386].
RPS2 is in a complex with RPL9 (CORUM) [PMID 12777385, 14681386]; RPL9P7 (CORUM) [PMID 12777385, 14681386]; RPL9P8 (CORUM) [PMID 12777385, 14681386]; RPLP0 (CORUM) [PMID 12777385, 14681386]; RPLP1 (CORUM) [PMID 12777385, 14681386]; RPLP2 (CORUM) [PMID 12777385, 14681386]; RPS10 (IntAct/CORUM) [PMID 14681386, 14681455, 15883184, 25901680, 30075139]; RPS11 (IntAct/CORUM) [PMID 12777385, 14681386, 14681455, 15883184, 25901680, 30075139]; RPS12 (IntAct/CORUM) [PMID 12777385, 14681386, 14681455, 15883184, 25901680, 30075139]; RPS13 (IntAct/CORUM) [PMID 12777385, 14681386, 14681455, 15883184, 25901680, 30075139]; RPS14 (IntAct/CORUM) [PMID 12777385, 14681386, 14681455, 15883184, 25901680, 30075139]; RPS15 (IntAct/CORUM) [PMID 12777385, 14681386, 14681455, 15883184, 25901680, 30075139]; RPS15A (IntAct/CORUM) [PMID 12777385, 14681386, 14681455, 15883184, 25901680, 30075139]; RPS16 (IntAct/CORUM) [PMID 12777385, 14681386, 14681455, 15883184, 25901680, 30075139]; RPS17 (IntAct/CORUM) [PMID 12777385, 14681386, 14681455, 15883184, 25901680, 30075139]; RPS18 (IntAct/CORUM) [PMID 12777385, 14681386, 14681455, 15883184, 25901680, 30075139]; RPS19 (IntAct/CORUM) [PMID 14681386, 14681455, 15883184, 25901680, 30075139]; RPS20 (IntAct/CORUM) [PMID 14681386, 14681455, 15883184, 25901680, 30075139]; RPS21 (IntAct/CORUM) [PMID 14681386, 14681455, 15883184, 25901680, 30075139]; RPS23 (IntAct/CORUM) [PMID 12777385, 14681386, 14681455, 15883184, 25901680, 30075139]; RPS24 (IntAct/CORUM) [PMID 12777385, 14681386, 14681455, 15883184, 25901680, 30075139]; RPS25 (IntAct/CORUM) [PMID 14681386, 14681455, 15883184, 25901680, 30075139]; RPS26 (IntAct/CORUM) [PMID 14681386, 14681455, 15883184, 25901680, 30075139]; RPS27 (CORUM) [PMID 14681386]; RPS27A (IntAct/CORUM) [PMID 14681386, 14681455, 15883184, 25901680, 30075139].
RPS2 is in a complex with RPS28 (IntAct/CORUM) [PMID 14681386, 14681455, 15883184, 25901680, 30075139]; RPS29 (IntAct/CORUM) [PMID 12777385, 14681386, 14681455, 15883184, 25901680, 30075139]; RPS3 (IntAct/CORUM) [PMID 14681386, 14681455, 15883184, 25901680, 30075139]; RPS3A (IntAct/CORUM) [PMID 12777385, 14681386, 14681455, 15883184, 25901680, 30075139]; RPS4X (CORUM) [PMID 14681386, 15883184]; RPS4Y1 (CORUM) [PMID 14681386]; RPS5 (IntAct/CORUM) [PMID 14681386, 14681455, 15883184, 25901680, 30075139]; RPS6 (IntAct/CORUM) [PMID 12777385, 14681386, 14681455, 15883184, 25901680, 30075139]; RPS7 (IntAct/CORUM) [PMID 12777385, 14681386, 14681455, 15883184, 25901680, 30075139]; RPS8 (IntAct/CORUM) [PMID 12777385, 14681386, 14681455, 15883184, 25901680, 30075139]; RPS9 (IntAct/CORUM) [PMID 12777385, 14681386, 14681455, 15883184, 25901680, 30075139]; RPSA (IntAct/CORUM) [PMID 14681386, 14681455, 15883184, 25901680, 30075139]; RSL1D1 (CORUM) [PMID 12777385]; SCYL2 (CORUM) [PMID 12777385]; SLC25A5 (CORUM) [PMID 12777385]; SNU13 (CORUM) [PMID 12777385]; SRP14 (CORUM) [PMID 12777385]; SRPK1 (CORUM) [PMID 12777385]; TCOF1 (CORUM) [PMID 12777385]; TOP1 (CORUM) [PMID 12777385]; TUBA1A (CORUM) [PMID 12777385]; TUBB1 (CORUM) [PMID 12777385]; TUFM (CORUM) [PMID 12777385]; U2AF1 (CORUM) [PMID 12777385]; U2AF2 (CORUM) [PMID 12777385].
RPS2 is in a complex with UBA52 (CORUM) [PMID 14681386]; YBX1 (CORUM) [PMID 12777385].